Organism: Mus musculus
Source: Mouse Genome Informatics, Mammalian Phenotype annotations of single-gene genotypes

Genes whose perturbation gives this phenotype (16):
- Pdgfrb (platelet derived growth factor receptor, beta polypeptide): Pdgfrb<tm1Rheu>/Pdgfrb<tm1Rheu> PMID:15284236
- Casp3 (caspase 3): Casp3<tm1Flv>/Casp3<tm1Flv> PMID:16469926
- Dcc (DCC netrin 1 receptor): Dcc<tm1.1Mehl>/Dcc<tm1.1Mehl> PMID:22158121
- Casp7 (caspase 7): Casp7<tm1Flv>/Casp7<tm1Flv> PMID:16469926
- Lum (lumican): Lum<tm1Chak>/Lum<tm1Chak> PMID:15051477
- Apaf1 (apoptotic peptidase activating factor 1): Apaf1<Gt(IRESBetageo)XIX18Pgr>/Apaf1<Gt(IRESBetageo)XIX18Pgr> PMID:9753320
- Sh3glb1 (SH3-domain GRB2-like B1 (endophilin)): Sh3glb1<tm1Hgw>/Sh3glb1<tm1Hgw> PMID:16227588
- Ddit3 (DNA-damage inducible transcript 3): Ddit3<tm1Dron>/Ddit3<tm1Dron> PMID:9531536
- Dap3 (death associated protein 3): Dap3<Gt(OST147863)Lex>/Dap3<Gt(OST147863)Lex> PMID:17135360
- Ccdc80 (coiled-coil domain containing 80): Ccdc80<tm1Ppal>/Ccdc80<tm1Ppal> PMID:25497869
- Rassf5 (Ras association (RalGDS/AF-6) domain family member 5): Rassf5<tm1Sblee>/Rassf5<tm1Sblee> PMID:20810663
- Fadd (Fas associated via death domain): Fadd<tm1Mak>/Fadd<tm1Mak> PMID:9506948
- Bub1 (BUB1, mitotic checkpoint serine/threonine kinase): Bub1<tm1.1Jvd>/Bub1<+> PMID:17938250; Bub1<tm2Jvd>/Bub1<+> PMID:17938250; Bub1<tm1.1Jvd>/Bub1<tm2Jvd> PMID:17938250; 1 more
- Trp53 (transformation related protein 53): Trp53<tm1Wahl>/Trp53<tm1Wahl> PMID:16616333
- Mgst2 (microsomal glutathione S-transferase 2): Mgst2<Gt(OST22210)Lex>/Mgst2<Gt(OST22210)Lex> PMID:26656251
- Taf4 (TATA-box binding protein associated factor 4): Taf4<tm1.1Idvd>/Taf4<tm1.1Idvd> PMID:16015375

Phenotype: decreased fibroblast apoptosis
reduction in the timing or the number of fibroblast cells undergoing programmed cell death
Identifier: MP:0013502
Synonyms: reduced fibroblast apoptosis
Parent terms: is a decreased apoptosis; is a abnormal fibroblast apoptosis
